# coculture

Organism: Homo sapiens
Source: Harmonizome dataset TISSUES Text-mining Tissue Protein Expression Evidence Scores
Set type: tissue
Association: protein-tissue associations from automated text-mining of biomedical literature
Measurement: association by text-mining

Growth of distinct cell types in a combined culture. In order to get some cells to grow at low (clonal) density it is sometimes helpful to grow them together with a feeder layer of macrophages or irradiated cells. The mixing of different cell types in culture is otherwise normally avoided, although it is possible that this could prove an informative approach to modelling interactions in vivo. (BRENDA Tissue and Enzyme Source Ontology, BTO_0003143)

Genes (280):
CD4, TNF, TGFB1, CD40, CD86, CD34, IL6, MMP9, IL1B, LRRC4B, IL2, ICAM1, CSF2, CD40LG, CD80, CCL2, VEGFA, NGF, TNFRSF11B, IL10, FOXP3, NCAM1, SLC39A13, FGF2, CD69,
IL4, FASLG, FN1, CD276, AK5, ACAN, SLC30A9, MMP2, SLC39A12, SLC30A6, LRFN1, FGF1, THY1, AKT1, STAT3, VCAM1, BSG, CXCL8, TBX1, IGF1, INS, TNFSF4, LRFN3, IL1A, GJA1,
CXCL10, SOX9, DMBX1, HTRA4, NOG, CCL5, PAGE1, NES, CRTAM, BMP4, MMP1, ZMYM4, CCL3, CD44, ACP3, TNFSF11, CD38, AREG, DISP1, WNT5A, TLR4, OLIG1, TNFSF9, SLC39A9, BDNF,
TIMP2, ICOSLG, ANGPT1, ANXA5, PRF1, CBARP, PTGS2, BGLAP, IDO1, COL1A1, TLR2, HLA-B, EARS2, CXCL12, CD83, OCLN, TIMP1, ALPG, ALPL, ALPP, NOS2, CDH5, TH, ITGAM, PDCD1LG2,
RUNX2, CTLA4, HBA2, KLRB1, ITGAL, CDH2, SLC39A10, MED4, CDH1, SIGLEC11, HBA1, CLDN5, LRRTM1, ADAMTSL3, MMP13, IL7R, FLT3, SLC30A7, LUM, ETF1, CASP3, BCL2A1, SERPINE1, CD33, ARG1,
LMCD1, IFNA1, SLC39A7, ADAMTS5, GADD45GIP1, CDH15, CD58, CD19, TJP1, KLRK1, JAG1, TRAK2, NAT8, GFAP, SMAD1, MYL4, THBS1, MMP3, IL7, PTH, TNFRSF1A, AATF, RSF1, BMP2, CXCL1,
TF, CD68, HLA-A, CD79A, OVGP1, NFASC, BMPR1B, COL2A1, HLA-E, NOTCH1, ULBP1, OLIG2, RELA, GRK3, ALB, HBG2, SELE, COBL, IL3, RNASE2, PLG, SYN1, CCL7, TNC, GDNF,
CD274, ARHGEF1, OAT, KRT14, GAGE12F, HLA-DRB1, CCL8, GRK1, RASSF2, ELAVL3, CYP11A1, TP53, SEMA4D, EMC3, KCNH2, COL10A1, CHAT, NANOG, SCARB2, IL15, PDGFB, THPO, AR, PPAN, HSD3B1,
GZMB, H2BC6, H2BC10, MAEA, CCR5, MRC1, TNFRSF13C, TNFSF13B, FGF7, HBG1, H2BC8, CCL20, CEACAM1, CD247, PREB, RORC, ARHGAP5, FCRL4, GZMA, CALCR, NTF3, CD36, SPP1, SEBOX, RELB,
PROM1, PPARG, MLANA, STRA8, WNT7A, CXCR5, FEZF1, ANGPT2, TIGAR, IFNG, WNT1, CD163, ANGPTL4, SYNPR, RAG1, LTA, SFTPC, NOTCH2NLA, CXCR3, HOXC9, MIA, NOTCH2, HLA-G, PFKP, SCARB1,
IGFBP3, TBX21, PGF, CXCL2, F3, TUBG1, WNT11, CXCL14, NINJ1, UPK1B, HBEGF, MMP14, LAIR2, CLIC4, CA7, JUN, RASGRP2, CD55, SHH, STIL, TICAM1, PLAU, SULT1A4, SLC39A6, SLC30A2,
DLG4, COL1A2, CSF1, DGAT2L6, NRG1
